ATP-dependent chromatin remodeler activity
Xenopus tropicalis, Gene Ontology annotations

An activity, driven by ATP hydrolysis, that modulates the contacts between histones and DNA, resulting in a change in chromosome architecture within the nucleosomal array, leading to chromatin remodeling.

Identifier: GO:0140658
Synonyms: ATP hydrolysis-dependent chromatin remodeler activity; ATP-dependent chromatin remodeller activity; ATPase-dependent chromatin remodeler activity
Parent terms: is a ATP-dependent activity, acting on DNA
Child terms with annotated genes: histone octamer slider activity (3)
Aspect: molecular function
Evidence codes: IBA biological aspect of ancestor; IEA electronic annotation; ISS sequence or structural similarity

Genes annotated directly (2):
- ino80 (INO80 complex ATPase subunit): enables, IEA
- smarcad1 (SNF2 related chromatin remodeling ATPase with DExD box 1): enables, ISS

Genes annotated directly: enables, IBA (13):
atrx, chd1, chd2, chd3, chd4, chd5, chd6, chd7, chd9, ercc6, rad54l2, smarca1, smarca5

Further genes annotated to more specific terms (2):
smarca2, smarca4
